Gene list: Pleckstrin homology-like domain
Species: Homo sapiens
Database: Harmonizome dataset InterPro Predicted Protein Domain Annotations
Link: https://www.ebi.ac.uk/interpro/entry/IPR011993
Set type: protein domain
Association: protein-protein domain associations by sequence similarity to domain signatures
Measurement: association by computational motif search

Genes (376):
ABR, ACAP1, ACAP2, ACAP3, ADAP1, ADAP2, AFAP1, AFAP1L1, AFAP1L2, AGAP1, AGAP11, AGAP2, AGAP3, AGAP4, AGAP5, AGAP6, AGAP9, AKAP13, AKT1, AKT2, AKT3, ALS2, ANKS1A, ANKS1B, ANLN,
APBA1, APBA2, APBA3, APBB1, APBB1IP, APBB2, APBB3, APPL1, APPL2, ARAP1, ARAP2, ARAP3, ARHGAP10, ARHGAP12, ARHGAP15, ARHGAP20, ARHGAP21, ARHGAP22, ARHGAP23, ARHGAP24, ARHGAP25, ARHGAP26, ARHGAP27, ARHGAP42, ARHGAP9,
ARHGEF1, ARHGEF11, ARHGEF12, ARHGEF16, ARHGEF17, ARHGEF18, ARHGEF19, ARHGEF2, ARHGEF25, ARHGEF26, ARHGEF28, ARHGEF3, ARHGEF39, ARHGEF40, ARHGEF5, ARHGEF6, ARHGEF7, ARHGEF9, ASAP1, ASAP2, ASAP3, BCR, BMX, BTK, CADPS,
CADPS2, CCM2, CDC42BPG, CERT1, CIT, CNKSR1, CNKSR2, CYTH1, CYTH2, CYTH3, CYTH4, DAB1, DAB2, DAB2IP, DAPP1, DCP1A, DCP1B, DEF6, DGKD, DGKH, DGKK, DNM1, DNM2, DNM3, DOCK10,
DOCK11, DOCK9, DOK1, DOK2, DOK3, DOK4, DOK5, DOK6, DOK7, ECT2, ECT2L, ELMO1, ELMO2, ELMO3, ENAH, EPB41, EPB41L1, EPB41L2, EPB41L3, EPB41L4A, EPB41L4B, EPB41L5, EPS8, EPS8L2, EVL,
EXOC8, EZR, FAM43A, FAM43B, FARP1, FARP2, FERMT1, FERMT2, FERMT3, FGD1, FGD2, FGD3, FGD4, FGD5, FGD6, FRMD3, FRMD4A, FRMD4B, FRMD5, FRMD6, FRMD7, FRMPD2, FRS2, FRS3, GAB1,
GAB2, GAB3, GAB4, GRB10, GRB14, GRB7, GRK2, GRK3, GTF2H1, GULP1, HOMER1, HOMER2, HOMER3, IPCEF1, IQSEC1, IQSEC2, IQSEC3, IRS1, IRS2, IRS4, ITGB1BP1, ITK, ITSN1, ITSN2, KALRN,
KIF1A, KIF1B, LDLRAP1, LOC101930241, MAPK8IP1, MAPK8IP2, MCF2, MCF2L, MCF2L2, MPRIP, MSN, MTM1, MTMR1, MTMR10, MTMR12, MTMR2, MTMR6, MTMR7, MTMR9, MYLIP, MYO10, MYO7A, MYO7B, NECAP1, NECAP2,
NET1, NF2, NGEF, NIBAN2, NIBAN3, NOS1AP, NUMB, NUMBL, NUP50, OBSCN, OPHN1, OSBP, OSBP2, OSBPL10, OSBPL11, OSBPL1A, OSBPL3, OSBPL5, OSBPL6, OSBPL7, OSBPL8, OSBPL9, PDPK1, PHETA1, PHETA2,
PHLDA2, PHLDA3, PHLDB1, PHLDB2, PHLDB3, PHLPP1, PID1, PLCB3, PLCB4, PLCD1, PLCD3, PLCD4, PLCG1, PLCG2, PLCH1, PLCH2, PLCL1, PLCL2, PLD1, PLD2, PLEK, PLEK2, PLEKHA1, PLEKHA2, PLEKHA3,
PLEKHA4, PLEKHA5, PLEKHA6, PLEKHA7, PLEKHA8, PLEKHB1, PLEKHB2, PLEKHD1, PLEKHF1, PLEKHF2, PLEKHG1, PLEKHG2, PLEKHG3, PLEKHG4, PLEKHG4B, PLEKHG5, PLEKHG6, PLEKHG7, PLEKHH1, PLEKHH2, PLEKHH3, PLEKHJ1, PLEKHM1, PLEKHM2, PLEKHM3,
PLEKHN1, PLEKHO1, PLEKHO2, PLEKHS1, PPP4R3A, PPP4R3B, PREX1, PREX2, PRKD1, PRKD2, PRKD3, PSD, PSD2, PSD3, PSD4, PTPN13, PTPN14, PTPN21, PTPN3, PTPN4, RABGAP1, RABGAP1L, RALGPS1, RALGPS2, RANBP1,
RANBP2, RANBP3, RANBP3L, RAPH1, RASA1, RASA2, RASA3, RASA4, RASA4B, RASAL1, RASGRF1, RASGRF2, RDX, RGPD1, RGPD2, RGPD3, RGPD4, RGPD6, RGPD8, RGS12, RGS3, ROCK1, ROCK2, RTKN, RTKN2,
SBF1, SBF2, SH2B1, SH2B2, SH2D5, SH3BP2, SHC1, SHC2, SHC3, SHC4, SKAP1, SKAP2, SNTB1, SNTG1, SOS1, SOS2, SPATA13, SPRED1, SPRED2, SPRED3, SPTBN1, SPTBN2, SPTBN4, SPTBN5, SSRP1,
STAP1, SWAP70, SYNGAP1, TBC1D1, TBC1D2, TBC1D2B, TBC1D4, TEC, TECPR1, TIAM1, TIAM2, TLN1, TLN2, TNS1, TNS2, TNS3, TNS4, TRIO, TRIOBP, VASP, VAV1, VAV2, VAV3, VEPH1, WAS,
WASL
